GO term: histone acetyltransferase regulator activity
Species: Mus musculus
Database: Gene Ontology annotations
Description: Binds to and modulates the activity of histone acetyltransferase.
Identifier: GO:0035034
Synonyms: histone acetylase regulator activity
Parent terms: is a enzyme regulator activity
Aspect: molecular function
Evidence codes: IDA direct assay; IMP mutant phenotype

Genes annotated directly (3):
- Msx3 (msh homeobox 3): enables, IDA (has input Crebbp; has input Ep300) PMID:11115394
- Nap1l2 (nucleosome assembly protein 1-like 2): enables, IDA (directly positively regulates histone H3K14 acetyltransferase activity) PMID:17591696; IDA (directly positively regulates histone H3K9 acetyltransferase activity) PMID:17591696; IMP (directly positively regulates histone acetyltransferase activity) PMID:17591696
- Pygo2 (pygopus 2): enables, IMP PMID:23637336
